Organism: Mus musculus
Source: Gene Ontology annotations
Aspect: biological process
Evidence codes: IBA biological aspect of ancestor; IDA direct assay; IEA electronic annotation; IMP mutant phenotype; ISO sequence orthology; TAS traceable author statement

Genes annotated directly (9):
- Ada (adenosine deaminase): involved in, TAS PMID:29690908
- Ampd1 (adenosine monophosphate deaminase 1): involved in, IMP PMID:27896074; IEA
- Ampd2 (adenosine monophosphate deaminase 2): involved in, IMP PMID:22212473; IEA
- Ampd3 (adenosine monophosphate deaminase 3): involved in, IMP PMID:24940686; IEA
- Aprt (adenine phosphoribosyl transferase): involved in, IMP PMID:9776749
- Gmpr (guanosine monophosphate reductase): involved in, ISO PMID:14419794
- Gmpr2 (guanosine monophosphate reductase 2): involved in, TAS PMID:12009299
- Hprt1 (hypoxanthine phosphoribosyltransferase 1): involved in, IMP PMID:10037486; IMP PMID:8878108; IBA; IEA
- Pnp (purine-nucleoside phosphorylase): involved in, IDA PMID:819300

GO term: IMP salvage
Any process which produces inosine monophosphate from derivatives of it, without de novo synthesis.
Identifier: GO:0032264
Parent terms: is a IMP biosynthetic process; is a purine ribonucleotide salvage
